# CAAX-box protein processing

Organism: Candidozyma auris
Source: Gene Ontology annotations
Aspect: biological process
Evidence codes: IEA electronic annotation

The second process in a series of specific posttranslational modifications to the CAAX box region of CAAX box proteins, in which the last three amino acids of the protein (AAX) are removed by proteolysis.

Genes annotated directly (1):
- B9J08_004553: acts upstream of or within, IEA

Identifier: GO:0071586
Parent terms: is a protein processing; part of CAAX-box protein maturation
